anxiety disorder
Homo sapiens, Harmonizome dataset DISEASES Experimental Gene-Disease Association Evidence Scores

A cognitive disorder that involves an excessive, irrational dread of everyday situations. (Human Disease Ontology, DOID_2030)

Set type: disease
Association: gene-disease associations by integrating evidence from experimental studies
Measurement: genetic association by data aggregation from genome-wide association and other genetic association studies

Genes (18):
- ANO2 (anoctamin 2)
- PKP1 (plakophilin 1)
- SDK2 (sidekick cell adhesion molecule 2)
- CALCOCO1 (calcium binding and coiled-coil domain 1)
- SOX21 (SRY-box transcription factor 21)
- PLEKHG1 (pleckstrin homology and RhoGEF domain containing G1)
- CLU (clusterin)
- KCNA3 (potassium voltage-gated channel subfamily A member 3)
- GRM7 (glutamate metabotropic receptor 7)
- HACE1 (HECT domain and ankyrin repeat containing E3 ubiquitin protein ligase 1)
- ADAMTS20 (ADAM metallopeptidase with thrombospondin type 1 motif 20)
- CPT1C (carnitine palmitoyltransferase 1C)
- TNFRSF21 (TNF receptor superfamily member 21)
- DACH1 (dachshund family transcription factor 1)
- SMOX (spermine oxidase)
- FAM174A (family with sequence similarity 174 member A)
- RAN (RAN, member RAS oncogene family)
- USP25 (ubiquitin specific peptidase 25)
